Organism: Homo sapiens
Source: Harmonizome dataset HMDB Metabolites of Enzymes
Set type: metabolite
Association: protein-metabolite associations by manual literature curation
Measurement: association by literature curation

Genes (57):
- ABCA7 (ATP binding cassette subfamily A member 7)
- ACER1 (alkaline ceramidase 1)
- ACER2 (alkaline ceramidase 2)
- ASAH1 (N-acylsphingosine amidohydrolase 1)
- ASAH2 (N-acylsphingosine amidohydrolase 2)
- ASAH2B (N-acylsphingosine amidohydrolase 2B)
- B3GALT5 (beta-1,3-galactosyltransferase 5)
- B3GNT5 (UDP-GlcNAc:betaGal beta-1,3-N-acetylglucosaminyltransferase 5)
- CD1A (CD1a molecule)
- CD1B (CD1b molecule)
- CD1C (CD1c molecule)
- CD1D (CD1d molecule)
- CD1E (CD1e molecule)
- CERS1 (ceramide synthase 1)
- CERS5 (ceramide synthase 5)
- CERT1 (ceramide transporter 1)
- CPTP (ceramide-1-phosphate transfer protein)
- ENPP7 (ectonucleotide pyrophosphatase/phosphodiesterase 7)
- GALC (galactosylceramidase)
- GBA1 (glucosylceramidase beta 1)
- GBA2 (glucosylceramidase beta 2)
- GBGT1 (globoside alpha-1,3-N-acetylgalactosaminyltransferase 1 (FORS blood group))
- GLTP (glycolipid transfer protein)
- GLTPD2 (glycolipid transfer protein domain containing 2)
- GM2A (ganglioside GM2 activator)
- GPAA1 (glycosylphosphatidylinositol anchor attachment 1)
- KLRB1 (killer cell lectin like receptor B1)
- LBP (lipopolysaccharide binding protein)
- NPC2 (NPC intracellular cholesterol transporter 2)
- PIGA (phosphatidylinositol glycan anchor biosynthesis class A)
- PIGB (phosphatidylinositol glycan anchor biosynthesis class B)
- PIGC (phosphatidylinositol glycan anchor biosynthesis class C)
- PIGF (phosphatidylinositol glycan anchor biosynthesis class F)
- PIGG (phosphatidylinositol glycan anchor biosynthesis class G (EMM blood group))
- PIGH (phosphatidylinositol glycan anchor biosynthesis class H)
- PIGK (phosphatidylinositol glycan anchor biosynthesis class K)
- PIGL (phosphatidylinositol glycan anchor biosynthesis class L)
- PIGM (phosphatidylinositol glycan anchor biosynthesis class M)
- PIGN (phosphatidylinositol glycan anchor biosynthesis class N)
- PIGO (phosphatidylinositol glycan anchor biosynthesis class O)
- PIGP (phosphatidylinositol glycan anchor biosynthesis class P)
- PIGQ (phosphatidylinositol glycan anchor biosynthesis class Q)
- PIGS (phosphatidylinositol glycan anchor biosynthesis class S)
- PIGT (phosphatidylinositol glycan anchor biosynthesis class T)
- PIGU (phosphatidylinositol glycan anchor biosynthesis class U)
- PIGV (phosphatidylinositol glycan anchor biosynthesis class V)
- PIGW (phosphatidylinositol glycan anchor biosynthesis class W)
- PIGX (phosphatidylinositol glycan anchor biosynthesis class X)
- PIGY (phosphatidylinositol glycan anchor biosynthesis class Y)
- PIGZ (phosphatidylinositol glycan anchor biosynthesis class Z (Gwada blood group))
- PLEKHA8 (pleckstrin homology domain containing A8)
- PLEKHA8P1 (pleckstrin homology domain containing A8 pseudogene 1)
- SMPD1 (sphingomyelin phosphodiesterase 1)
- SMPD2 (sphingomyelin phosphodiesterase 2)
- SMPD3 (sphingomyelin phosphodiesterase 3)
- SMPD4 (sphingomyelin phosphodiesterase 4)
- UGCG (UDP-glucose ceramide glucosyltransferase)

Gene list: Tetrahexosylceramide (d18:1/24:1(15Z))
Link: http://www.hmdb.ca/metabolites/HMDB04964
